# galactosylceramide catabolic process

Organism: Gallus gallus
Source: Gene Ontology annotations
Aspect: biological process
Evidence codes: IBA biological aspect of ancestor; IEA electronic annotation

The chemical reactions and pathways resulting in the breakdown of galactosylceramides, any compound formed by the replacement of the glycosidic hydroxyl group of a cyclic form of galactose by a ceramide group.

Genes annotated directly (1):
- GALC (galactosylceramidase): involved in, IEA; IBA

Identifier: GO:0006683
Synonyms: galactosylceramide breakdown; galactosylceramide catabolism; galactosylceramide degradation
Parent terms: is a galactosylceramide metabolic process; is a galactolipid catabolic process; is a glycosylceramide catabolic process
